Organism: Mus musculus
Source: MSigDB 2026.2.Mm, GO biological process

Members (20):
- Ano6 (anoctamin 6)
- Arhgef5 (Rho guanine nucleotide exchange factor 5)
- C1qbp (complement component 1, q subcomponent binding protein)
- Calr (calreticulin)
- Ccl19 (C-C motif chemokine ligand 19)
- Ccl21a (C-C motif chemokine ligand 21 (serine))
- Ccl21b (C-C motif chemokine ligand 21B (leucine))
- Ccr6 (C-C motif chemokine receptor 6)
- Ccr7 (C-C motif chemokine receptor 7)
- Gas6 (growth arrest specific 6)
- Gpr183 (G protein-coupled receptor 183)
- Il12a (interleukin 12a)
- Retnlg (resistin like gamma)
- Slamf1 (signaling lymphocytic activation molecule family member 1)
- Slamf8 (SLAM family member 8)
- Slamf9 (SLAM family member 9)
- Spi1 (Spi-1 proto-oncogene)
- Tnfsf18 (tumor necrosis factor (ligand) superfamily, member 18)
- Trpm2 (transient receptor potential cation channel, subfamily M, member 2)
- Trpm4 (transient receptor potential cation channel, subfamily M, member 4)

Gene list: GOBP_DENDRITIC_CELL_CHEMOTAXIS
dendritic cell chemotaxis
Exact source: GO:0002407
